# IRF9 (interferon regulatory factor 9)

Organism: Homo sapiens
Source: RegNetwork

Targets (16):
CCND2, CDKN1A, CDKN1B, IFIT3, IFNA1, IL27, NCAM1, PML, SP100, STAT1, STAT2, STAT3, STAT4, STAT5A, STAT5B, STAT6
